Phenotype: Abnormality of ocular smooth pursuit
Species: Homo sapiens
Database: Human Phenotype Ontology gene annotations
Description: An abnormality of eye movement characterized by impaired smooth-pursuit eye movements.
Identifier: HP:0000617
Synonyms: Abnormal smooth pursuits; Disrupted ocular pursuit movements; Impaired smooth pursuit ocular movements; Irregular visual pursuit movements
Parent terms: is a Abnormality of eye movement
Child terms with annotated genes: Saccadic smooth pursuit interruptions (31); Impaired pursuit initiation and maintenance (2); Impaired smooth pursuit (43); Jerky ocular pursuit movements (9)

Genes with this phenotype in their diseases (9):
- TMEM216 (transmembrane protein 216): Joubert syndrome 2 (OMIM:608091)
- ITPR1 (inositol 1,4,5-trisphosphate receptor type 1): spinocerebellar ataxia type 29 (OMIM:117360, 1/1)
- POLR3A (RNA polymerase III subunit A): leukodystrophy, hypomyelinating, 7, with or without oligodontia and/or hypogonadotropic hypogonadism (OMIM:607694, 13/19); Tremor-ataxia-central hypomyelination syndrome (ORPHA:447896, frequent)
- PRNP (prion protein (Kanno blood group)): Huntington disease-like 1 (ORPHA:157941, occasional)
- GNB1 (G protein subunit beta 1): intellectual developmental disorder, autosomal dominant 42 (OMIM:616973, 1/13)
- MRE11 (MRE11 double strand break repair nuclease): Ataxia-telangiectasia-like disorder (ORPHA:251347, occasional)
- INPP5E (inositol polyphosphate-5-phosphatase E): Joubert syndrome 1 (OMIM:213300)
- SYT14 (synaptotagmin 14): Autosomal recessive cerebellar ataxia-psychomotor delay syndrome (ORPHA:284271, very frequent)
- POLR3B (RNA polymerase III subunit B): leukodystrophy, hypomyelinating, 7, with or without oligodontia and/or hypogonadotropic hypogonadism (OMIM:607694, 13/19)

Further genes annotated to more specific terms (71):
RARS1 NOP56 PIK3R5 SPTBN2 GDAP2 CACNA1A ATXN8OS PLA2G6 XRCC4 UCHL1 ANO10 SETX TMEM240 SYNE1 ALS2 KCNN2 WARS2 PMPCA ATP2B3 ATXN10 RFC1 EEF2 TPP1 XRCC1 TUBA4A
ATXN1 THG1L SACS PAFAH1B1 FGF14 SCYL1 FMR1 GBA2 ATXN8 PDHB TBP ATXN3 TULP1 ZFYVE26 SPG11 STXBP1 STT3A DAGLA KCND3 SPG7 TSEN54 PRKCG ELOVL4 KCNC3 PEX10
RNF170 DPM2 KIF1A PRDX3 MAN2B1 TBCD STUB1 CACNA1G ATN1 RFC4 ZFHX3 ATXN2 GJB1 PLD3 AARS1 RUBCN RAB3A TTBK2 TMEM106B DARS2 FTL
